Organism: Mus musculus (genes given as human orthologs)
Source: Harmonizome dataset WikiPathways Pathways 2014
Set type: pathway

Genes (52):
- CLOCK (clock circadian regulator)
- H2BC6 (H2B clustered histone 6)
- HLA-DMA (major histocompatibility complex, class II, DM alpha)
- DAZAP2 (DAZ associated protein 2)
- TAB2 (TGF-beta activated kinase 1 (MAP3K7) binding protein 2)
- GFRA1 (GDNF family receptor alpha 1)
- PPP2CB (protein phosphatase 2 catalytic subunit beta)
- PER1 (period circadian regulator 1)
- G0S2 (G0/G1 switch 2)
- KLF9 (KLF transcription factor 9)
- EIF4G2 (eukaryotic translation initiation factor 4 gamma 2)
- H2BC9 (H2B clustered histone 9)
- HSPA8 (heat shock protein family A (Hsp70) member 8)
- PPP1R3C (protein phosphatase 1 regulatory subunit 3C)
- DNAJA1 (DnaJ heat shock protein family (Hsp40) member A1)
- SUMO3 (small ubiquitin like modifier 3)
- PIGF (phosphatidylinositol glycan anchor biosynthesis class F)
- ETV6 (ETS variant transcription factor 6)
- RBPMS (RNA binding protein, mRNA processing factor)
- ZFR (zinc finger RNA binding protein)
- TUBB4A (tubulin beta 4A class IVa)
- PSMA4 (proteasome 20S subunit alpha 4)
- NR1D1 (nuclear receptor subfamily 1 group D member 1)
- UCP3 (uncoupling protein 3)
- CLDN5 (claudin 5)
- NCKAP1 (NCK associated protein 1)
- GSTP1 (glutathione S-transferase pi 1)
- SUMO1 (small ubiquitin like modifier 1)
- IDI1 (isopentenyl-diphosphate delta isomerase 1)
- PURA (purine rich element binding protein A)
- BTG1 (BTG anti-proliferation factor 1)
- CRY2 (cryptochrome circadian regulator 2)
- AZIN1 (antizyme inhibitor 1)
- VAPA (VAMP associated protein A)
- HERPUD1 (homocysteine inducible ER protein with ubiquitin like domain 1)
- H2BC13 (H2B clustered histone 13)
- QKI (QKI, KH domain containing RNA binding)
- STBD1 (starch binding domain 1)
- H2BC8 (H2B clustered histone 8)
- CEBPB (CCAAT enhancer binding protein beta)
- SF3A3 (splicing factor 3a subunit 3)
- MYF6 (myogenic factor 6)
- NR1D2 (nuclear receptor subfamily 1 group D member 2)
- CBX3 (chromobox 3)
- ERC2 (ELKS/RAB6-interacting/CAST family member 2)
- CRY1 (cryptochrome circadian regulator 1)
- BMAL1 (basic helix-loop-helix ARNT like 1)
- H2BC14 (H2B clustered histone 14)
- UGP2 (UDP-glucose pyrophosphorylase 2)
- PER2 (period circadian regulator 2)
- TOB1 (transducer of ERBB2, 1)
- NCOA4 (nuclear receptor coactivator 4)

Gene set: Exercise-induced Circadian Regulation(Mus musculus)
Link: http://www.wikipathways.org/instance/WP544_r78411
